p12
Homo sapiens, Harmonizome dataset GeneRIF Biological Term Annotations

Set type: biological term
Association: gene-biological term associations from literature-supported statements describing functions of genes
Measurement: association by literature curation

Genes (9):
- BLM (BLM RecQ like helicase)
- CDK2AP1 (cyclin dependent kinase 2 associated protein 1)
- CDKN2A (cyclin dependent kinase inhibitor 2A)
- DTL (denticleless E3 ubiquitin protein ligase adapter)
- EGR1 (early growth response 1)
- POLD1 (DNA polymerase delta 1, catalytic subunit)
- POLD3 (DNA polymerase delta 3, accessory subunit)
- POLD4 (DNA polymerase delta 4, accessory subunit)
- RNF8 (ring finger protein 8)
